Organism: Mus musculus
Source: SMPDB, Enrichment Map gene sets
Note: members projected from human orthologs

Genes (8):
Gnaq Gnb1 Gng2 Hrh1 Itpr1 Nfkb1 Plcb1 Prkcb

Pathway: Fexofenadine H1-Antihistamine Action
Identifier: SMP0060218
